# CD40 Signaling Pathway (GO:0023035)

Organism: Homo sapiens
Source: Enrichr library GO Biological Process 2026
Set type: genes annotated to a Gene Ontology biological process
Resource: http://www.geneontology.org/

Genes (9):
- CD40 (CD40 molecule)
- CD40LG (CD40 ligand)
- ITGA5 (integrin subunit alpha 5)
- ITGB1 (integrin subunit beta 1)
- RNF31 (ring finger protein 31)
- TNIP2 (TNFAIP3 interacting protein 2)
- TRAF2 (TNF receptor associated factor 2)
- TRAF5 (TNF receptor associated factor 5)
- TRAF6 (TNF receptor associated factor 6)
